microRNA set: GO0035912 dorsal aorta morphogenesis
Species: Homo sapiens
Database: miEAA, miRWalk GO mature

microRNAs (19):
hsa-miR-324-3p, hsa-miR-128-3p, hsa-miR-375-3p, hsa-miR-181a-5p, hsa-miR-331-3p, hsa-miR-124-3p, hsa-miR-484, hsa-miR-92a-3p, hsa-miR-18a-5p, hsa-miR-148b-3p, hsa-miR-18a-3p, hsa-miR-320a-3p, hsa-miR-335-5p, hsa-miR-122-5p, hsa-miR-30b-5p, hsa-let-7b-5p, hsa-miR-26b-5p, hsa-miR-1-3p, hsa-miR-155-5p
